Gene list: 7SK snRNA binding
Species: Homo sapiens
Database: Harmonizome dataset GO Molecular Function Annotations 2023
Description: Interacting selectively and non-covalently with a 7SK small nuclear RNA (7SK snRNA). (Gene Ontology, GO_0097322)
Link: http://amigo.geneontology.org/amigo/term/GO:0097322
Set type: molecular function
Association: gene-molecular function associations from curated gene annotations
Measurement: association by literature curation

Genes (8):
- MEPCE (methylphosphate capping enzyme)
- HEXIM2 (HEXIM P-TEFb complex subunit 2)
- CDK9 (cyclin dependent kinase 9)
- HEXIM1 (HEXIM P-TEFb complex subunit 1)
- CCNT2 (cyclin T2)
- DDX21 (DExD-box helicase 21)
- LARP7 (La ribonucleoprotein 7, transcriptional regulator)
- CCNT1 (cyclin T1)
